GO term: inflammatory response to wounding
Species: Xenopus tropicalis
Database: Gene Ontology annotations
Description: The immediate defensive reaction by vertebrate tissue to injury caused by chemical or physical agents.
Identifier: GO:0090594
Parent terms: is a inflammatory response; is a response to wounding
Aspect: biological process
Evidence codes: IEA electronic annotation

Genes annotated directly (1):
- tlr3 (toll like receptor 3): acts upstream of or within, IEA
